GO term: centrosome duplication
Species: Xenopus laevis
Database: Gene Ontology annotations
Description: The replication of a centrosome, a structure comprised of a pair of centrioles and peri-centriolar material from which a microtubule spindle apparatus is organized.
Identifier: GO:0051298
Synonyms: centrosome replication
Parent terms: is a cell cycle process; part of centrosome cycle
Child terms with annotated genes: centriole replication (11)
Aspect: biological process
Evidence codes: IEA electronic annotation; ISS sequence or structural similarity

Genes annotated directly (5):
- ccp110.L (centriolar coiled-coil protein 110kDa L homeolog): acts upstream of or within, IEA
- ccp110.S (centriolar coiled-coil protein 110kDa S homeolog): acts upstream of or within, IEA
- cep192.L (centrosomal protein 192kDa L homeolog): acts upstream of or within, IEA
- nde1.L (nudE neurodevelopment protein 1 L homeolog): acts upstream of or within, ISS
- nde1.S (nudE neurodevelopment protein 1 S homeolog): acts upstream of or within, ISS

Further genes annotated to more specific terms (9):
- cntrob.L (centrobin, centriole duplication and spindle assembly protein L homeolog)
- poc5.L (POC5 centriolar protein L homeolog)
- poc1b.L (POC1 centriolar protein B L homeolog)
- plk4.L (polo like kinase 4 L homeolog)
- cep63.L (centrosomal protein 63kDa L homeolog)
- sass6.L (spindle assembly 6 homolog L homeolog)
- KIAA0753.S (KIAA0753 S homeolog)
- cep152.L (centrosomal protein 152kDa L homeolog)
- cep44.L (centrosomal protein 44kDa L homeolog)
